Organism: Homo sapiens
Source: miEAA, HMDD precursor

microRNAs (9):
hsa-let-7e hsa-mir-1246 hsa-mir-126 hsa-mir-132 hsa-mir-147a hsa-mir-155 hsa-mir-184 hsa-mir-30e hsa-mir-378a

microRNA set: Dengue Virus Infection
